Organism: Homo sapiens
Source: Harmonizome dataset GO Biological Process Annotations 2025
Set type: biological process
Association: gene-biological process associations from curated gene annotations
Measurement: association by literature curation

Genes (7):
IMPA1 IMPA2 ISYNA1 MIOX PPIP5K1 PPIP5K2 SLC5A3

Gene set: inositol metabolic process
The chemical reactions and pathways involving inositol, 1,2,3,4,5,6-cyclohexanehexol, a growth factor for animals and microorganisms. (Gene Ontology, GO_0006020)
Link: http://amigo.geneontology.org/amigo/term/GO:0006020
